# PIRETANIDE

Organism: Homo sapiens
Source: DGIdb

Targets (6):
- AR (androgen receptor): DTC
- EHMT2 (euchromatic histone lysine methyltransferase 2): DTC
- HIF1A (hypoxia inducible factor 1 subunit alpha): DTC
- HSD17B10 (hydroxysteroid 17-beta dehydrogenase 10): DTC
- SLC12A1 (solute carrier family 12 member 1): inhibitor; GuideToPharmacology
- SLC12A2 (solute carrier family 12 member 2): inhibitor; GuideToPharmacology
